Organism: Mus musculus
Source: Gene Ontology annotations (part 1 of 2)
Aspect: molecular function
Further genes annotated only to more specific terms: 928
Evidence codes: EXP inferred from experiment; IBA biological aspect of ancestor; IDA direct assay; IEA electronic annotation; IGI genetic interaction; IMP mutant phenotype; IPI physical interaction; ISA sequence alignment; ISO sequence orthology; ISS sequence or structural similarity; NAS non-traceable author statement; TAS traceable author statement

Genes annotated directly (447):
- Ahr (aryl-hydrocarbon receptor): enables, IDA PMID:1313028; ISO
- Aifm1: enables, IDA PMID:21467298; ISO
- Arid3a: enables, IDA PMID:15456761; IEA; IBA
- Ascl3: enables, IDA PMID:11784080
- Atf1: enables, IDA PMID:11354513; IEA
- Atf2 (activating transcription factor 2): enables, IDA PMID:12220541
- Atf3 (activating transcription factor 3): enables, IDA PMID:11916968; IDA PMID:12220541; IEA
- Atf4: enables, IGI with Satb2 PMID:16751105; IEA; ISO
- Atoh1: enables, IDA PMID:14757642
- Bach1: enables, IDA PMID:8887638; IEA
- Bach2: enables, IDA PMID:8887638; IEA
- Banf1: enables, TAS PMID:11591818; IDA PMID:9465049; IEA; IBA
- Barx2: enables, IGI with Srf PMID:11278942; IDA PMID:15728386; IEA; ISO
- Baz2a: enables, IDA PMID:11532953; IEA
- Bcl6b: enables, IDA PMID:9632807
- Bclaf1 (BCL2-associated transcription factor 1): enables, ISO; IBA
- Bclaf3: enables, IDA PMID:29241531; IBA
- Bhlha15: enables, IDA PMID:15024058; ISO; IEA; ISO PMID:9073453
- Bhlhe40: enables, IDA PMID:12297495; IEA
- Bmal1: enables, IDA PMID:23831463; IPI with Hif1a (has input Hif1a) PMID:9704006; ISO
- Bnc2: enables, IDA PMID:15081112
- Brd4: enables, IDA PMID:16109376
- C1d: enables, IDA PMID:9469821; IBA
- Ccnt1: enables, IEA; ISO PMID:16109376
- Cdk9: enables, IEA; ISO PMID:16109376
- Cdt1: enables, IDA PMID:12192004; IEA; IBA
- Cebpa: enables, IDA PMID:10510303; IDA PMID:12821655; IDA (occurs in liver) PMID:15073037; IDA PMID:16912278; 3 more
- Cebpb: enables, IDA PMID:10510303; IDA PMID:11976687; IDA PMID:12821655; IDA PMID:12871593; 4 more
- Cebpd: enables, IDA PMID:12821655
- Cebpe: enables, ISO; IEA; ISO PMID:9593684
- Cebpg: enables, IDA PMID:1431100; ISO; IEA
- Cgas: enables, IDA PMID:26829768; IEA; ISO
- Chd8: enables, IDA PMID:19151705; ISS; IBA; IEA; 1 more
- Churc1: enables, ISO PMID:14651851
- Creb1: enables, IDA PMID:11354513; IDA PMID:14594818; IEA
- Creb3l4 (cAMP responsive element binding protein 3-like 4): enables, IDA PMID:11956138; IDA PMID:15938716
- Crebbp: enables, IDA PMID:15681609
- Crem: enables, IDA PMID:11354513; IEA
- Cry2: enables, IBA; IEA; ISO
- Ctcf (CCCTC-binding factor): enables, IDA PMID:12461525; IDA PMID:15143173; IDA PMID:15340049
- Cux1: enables, IDA PMID:15656993; IEA
- Cux2: enables, IDA PMID:15656993; IEA
- Ddit3: contributes to, ISO | enables, IDA PMID:15601821; ISO; IEA
- Ddx41: enables, IDA PMID:21892174
- Dedd: enables, IDA PMID:9774341
- Dffb: enables, IDA PMID:15572351
- Dhx9: enables, ISS
- Dlx1: enables, IDA PMID:14769946; IDA PMID:9415433; IEA
- Dlx2: enables, IDA PMID:14769946; IDA PMID:9415433; IEA
- Dlx5: enables, IDA PMID:9415433; IEA
- Dmbx1: enables, IDA PMID:12055180; IEA
- Dnajb6: enables, IDA PMID:16260608
- Dnase1l3: enables, IBA; ISO; IEA
- Dnmt1: enables, IDA PMID:11399088; IEA; IBA; ISO
- Dnmt3a: enables, IDA PMID:11399089; ISO
- Dnmt3b: enables, IDA PMID:21378119; IBA; ISO
- Dnttip1: enables, IEA; ISS; ISO; ISO PMID:11473582
- Drgx: enables, IDA PMID:14985445; IEA
- Dtnb: enables, IDA PMID:20530487
- E2f1: enables, IEA; ISO; ISO PMID:15073182
- E2f3: enables, IDA PMID:11980909; IDA PMID:15574595; IDA PMID:15722552
- E2f4: enables, IDA PMID:10779331; IDA PMID:15574595; IEA; ISO
- E2f6: enables, IDA PMID:15574595
- E2f8: enables, IDA PMID:15722552; IEA
- E4f1: enables, IDA PMID:15226446; IEA
- Ebf1: enables, IDA PMID:14594818; IEA
- Ebf2: enables, IDA PMID:9211912; IEA
- Ebf4: enables, IDA PMID:12139918; IEA
- Egr1: enables, IDA PMID:18323529; IEA; ISO
- Egr2: enables, IDA (has input Hoxb2) PMID:8093858
- Elf3: enables, IDA PMID:11893733
- Elk3: enables, IDA PMID:12975317; IEA
- Eomes: enables, ISS
- Ep300: enables, IDA PMID:15601870; IDA PMID:15681609; IEA; ISO; 1 more
- Epas1: enables, IDA (occurs in hepatocyte) PMID:17404621; ISO
- Ercc4: contributes to, IEA; ISO | enables, IEA
- Esr2: enables, IDA PMID:9058381; IEA
- Esrrg: enables, NAS PMID:10428842; IEA
- Ets1: enables, IDA PMID:12119294; IDA PMID:15541767; IDA PMID:7774816
- Etv4: enables, IDA PMID:12527199
- Etv6: enables, IDA PMID:12527908
- Ezh2: enables, IDA PMID:23942234
- Fam170a: enables, TAS PMID:22231842
- Fen1: enables, IDA PMID:12162748; IEA; ISO
- Fos: enables, IDA PMID:12486129; IEA; ISO
- Fosb: enables, IDA PMID:12220541; IEA
- Foxa1: enables, IDA PMID:15485926; IEA; ISO
- Foxa3: enables, IDA PMID:7683413; ISO; IEA
- Foxc1: enables, ISS; IEA; ISO; ISO PMID:11179011; 1 more
- Foxc2: enables, IDA PMID:8325367; ISO
- Foxd1: enables, IDA PMID:13678594; IEA; ISO PMID:7957066
- Foxf2 (forkhead box F2): enables, IDA PMID:9676429; IEA; ISO PMID:7957066
- Foxh1: contributes to, IEA; ISO | enables, IDA PMID:15363409; IDA PMID:9702197
- Foxk1: enables, IDA PMID:9271401
- Foxl1: enables, IEA; ISO PMID:7957066
- Foxl2: enables, IDA PMID:12943993; ISS; IEA; ISO
- Foxm1: enables, IEA; ISO; ISS PMID:9242644
- Foxo1: enables, IDA PMID:12488434
- Foxo3: enables, IDA PMID:14966295; IDA PMID:15383658; IDA PMID:38232727; IEA; 1 more
- Foxp1 (forkhead box P1): enables, IDA PMID:14701752
- Foxp2: enables, IDA PMID:14701752; ISS; IEA; ISO
- Foxp4: enables, IDA PMID:14701752
- Foxs1: enables, IDA PMID:18288644
- Gata1: enables, IDA PMID:10773455; IDA PMID:12023274; IDA PMID:15613485; IDA PMID:22835905; 3 more
- Gata2: enables, IDA PMID:10367888; IDA PMID:12023274
- Gata4: enables, IDA PMID:8007990; IDA PMID:9738004; IEA; ISO
- Gata6: enables, IDA PMID:11733512; IDA PMID:16912278; IEA
- Gcm1: enables, IDA PMID:12297286; IEA; ISA PMID:8962155
- Gcm2: enables, IEA; ISA PMID:8962155
- Glis1: enables, IDA PMID:12042312; IDA PMID:12385751
- Glis2: enables, IDA PMID:11262234; IDA PMID:17344476
- Glis3: enables, IDA PMID:14500813
- Glyr1: enables, IDA PMID:29759984; IBA; IEA; ISO
- Gpbp1: enables, IDA PMID:14612417; IEA
- Grhl2: enables, ISA PMID:12175488
- Gsx2: enables, IDA PMID:7619729; IEA
- Gtf2b: enables, IDA PMID:18722179
- Gtf3a: enables, IDA PMID:11814676; ISO
- H1f0: enables, EXP PMID:11584004; IEA
- H1f1: enables, IDA PMID:15562002; IEA
- H1f2: enables, IDA PMID:15562002; IEA
- H1f3: enables, IDA PMID:15562002; IEA
- H1f4: enables, IDA PMID:15562002; IEA; ISO
- H1f5: enables, IDA PMID:15562002; IDA PMID:9182532; IEA
- H1f6: enables, IDA PMID:15562002; IEA
- H1f7 (H1.7 linker histone): enables, TAS PMID:15710904
- H1f8: enables, IEA; ISA PMID:11171391
- H4c1: enables, IEA; ISS
- Hand1: enables, IDA PMID:15509787
- Haspin: enables, IDA PMID:10358056
- Hdac1: enables, IDA PMID:14593184
- Hdac3: enables, IDA PMID:14980219; IDA PMID:15681609
- Hdac4: enables, IDA PMID:16260608
- Helt: enables, IDA PMID:14764602; IEA
- Hes1: enables, IDA PMID:10851137; IDA PMID:14764602; IEA; ISO
- Hey2 (hairy/enhancer-of-split related with YRPW motif 2): enables, IMP PMID:11095750; IEA
- Hif1a: enables, IDA PMID:15456877
- Hif3a (hypoxia inducible factor 3, alpha subunit): enables, IPI with UniProtKB:P35869 PMID:9840812
- Hivep1: enables, IDA PMID:15778499; ISO; IEA
- Hivep3 (human immunodeficiency virus type I enhancer binding protein 3): enables, IDA PMID:12001065
- Hmg20b: enables, TAS PMID:10486208
- Hmga1 (high mobility group AT-hook 1): enables, IDA PMID:22355763; IEA; ISO
- Hmgb3: enables, IDA PMID:19890330; IEA
- Hmx1: enables, IMP PMID:9628823; IEA; ISO
- Hnf1a: enables, IDA PMID:11121425; IDA PMID:11269503; IDA PMID:11279518; IDA PMID:12367519; 20 more
- Hnf1b (HNF1 homeobox B): enables, IDA PMID:1363228; IDA PMID:15509593; IDA PMID:15647252; IDA PMID:1673925; 5 more
- Hnf4a: enables, IDA PMID:15014077; IDA PMID:15581617; IDA PMID:16912278; IEA; 2 more
- Hnrnpdl: enables, ISO PMID:10717477
- Homez: enables, IDA PMID:12925734; IEA
- Hoxa10: enables, TAS PMID:11900456; IEA
- Hoxa11: enables, TAS PMID:11900456; IEA
- Hoxa13: enables, IDA (has input Epha4) PMID:19168674; IEA
- Hoxa4: enables, TAS PMID:11900456; IEA
- Hoxa5: enables, IDA PMID:7911971; IEA; ISO
- Hoxa7: enables, IDA PMID:7911971; IDA PMID:8264592; IEA
- Hoxb1: enables, IDA PMID:7911971; IEA; ISO
- Hoxb4: enables, IDA PMID:7911971; IEA
- Hoxb5: enables, IDA PMID:12897140; IEA
- Hoxb7: enables, IDA PMID:1353046; IEA
- Hoxc8: enables, IDA PMID:7911971; IEA
- Hoxd10: enables, IDA PMID:1756725; IEA
- Hoxd13: enables, IDA (has input Epha4) PMID:19168674; IEA; ISO
- Hoxd9: enables, IDA PMID:1756725; IEA
- Hsf1: enables, IDA PMID:11032181; IEA; ISO
- Hsf2: enables, IDA PMID:11032181; IEA
- Ikzf1: enables, IDA PMID:11805317; ISO
- Ilf2: enables, ISS; IBA; IEA; ISO; 1 more
- Ilf3: enables, TAS PMID:11804788; IEA; ISO
- Irf1: enables, IDA PMID:14568984
- Irf6: enables, IDA PMID:19036739; IMP PMID:19036739
- Irf8: enables, IDA PMID:18045875
- Isl1 (ISL1 transcription factor, LIM/homeodomain): enables, IDA PMID:19620969; IEA
- Jarid2: enables, IDA PMID:12890668; TAS PMID:20075857; IEA
- Jdp2: enables, IDA PMID:11231009; IEA
- Jun: enables, IDA PMID:10076871; IDA PMID:12798298; IDA PMID:19477969; IEA
- Junb: enables, IDA PMID:12220541; IEA; ISO
- Jund: enables, IDA PMID:12220541; IEA
- Kcnip3: enables, IDA PMID:11792319
- Klf1: enables, ISS PMID:15820306
- Klf10: enables, ISS PMID:15820306
- Klf11: enables, ISS PMID:15820306
- Klf12: enables, IDA PMID:9858544; IEA; ISO PMID:10704285; ISS PMID:15820306
- Klf13 (Kruppel-like transcription factor 13): enables, IDA PMID:10642511; ISS PMID:15820306
- Klf14: enables, ISS PMID:15820306
- Klf15: enables, IDA PMID:12097321; ISS PMID:15820306
- Klf16: enables, IDA PMID:11390978; ISS PMID:15820306
- Klf2: enables, IEA; ISO; ISS PMID:15820306
- Klf3: enables, ISS PMID:15820306
- Klf4: enables, ISS PMID:15820306
- Klf5: enables, IDA PMID:12101409; ISS PMID:15820306
- Klf6: enables, ISS PMID:15820306
- Klf7: enables, IDA PMID:15964824; IEA; ISS PMID:15820306
- Klf8: enables, ISS PMID:15820306
- Klf9: enables, ISS PMID:15820306
- Kmt2a: enables, IDA PMID:24824656; IEA
- Ldb1: contributes to, IDA PMID:9391090
- Lef1 (lymphoid enhancer binding factor 1): enables, IDA PMID:16936075; IDA PMID:7774816
- Lep: enables, IDA PMID:29519872
- Lmo2: contributes to, IDA PMID:9391090
- Maf (MAF bZIP transcription factor): enables, IDA PMID:12381733; IEA
- Mafa: enables, IDA PMID:12368292; IDA PMID:12917329; IEA; ISS; 1 more
- Mafb: enables, IDA PMID:12701106; IDA PMID:12798298; IEA
- Mafg: enables, IDA PMID:12220541; IPI with Nfe2l2 (has input Nfe2l2) PMID:14517290; IEA
- Mafk: enables, IDA PMID:8622968; IDA PMID:8887638; IEA
- Map1s: enables, IEA; ISO; ISS PMID:15528209
- Mapt: enables, IDA (occurs in neuron) PMID:21131359
- Max: enables, IDA PMID:12970171; IDA PMID:8521822; IEA; ISO
- Mbd1: enables, IDA PMID:9774669; IEA
- Mbd2: enables, IDA PMID:9774669; IEA
- Mbd3: enables, IDA PMID:9774669; IEA
- Mbd4: enables, IDA PMID:9774669; IEA; IBA
- Mecom: enables, IDA PMID:2106070
- Mecp2: enables, IDA PMID:18511691; IEA
- Med1: enables, IDA PMID:15681609; IDA PMID:18722179
- Med6 (mediator complex subunit 6): enables, IDA PMID:18722179
- Mef2a: enables, IDA PMID:15491989; IDA PMID:9738004; IEA
- Mef2c (myocyte enhancer factor 2C): enables, IDA PMID:14762206; IEA; ISO
- Mef2d: enables, IDA PMID:15491989; IEA
- Meis1: enables, IDA PMID:9343407; IEA; ISO
- Meis2: enables, IDA PMID:12183364; IDA PMID:15465489; IEA; ISO
- Men1: enables, IDA PMID:14992727; IDA PMID:24824656
- Mitf: enables, IDA PMID:14575687
- Mlf1: enables, IDA PMID:17008314
- Mlxipl: contributes to, IDA PMID:11230181 | enables, ISO
- Mnt: enables, IDA PMID:12970171; IEA
- Msh2: enables, IMP PMID:10545954; ISS; IEA; ISO
- Msh3: enables, IGI with Msh6 PMID:10545954
- Msh6: enables, IGI with Msh3 PMID:10545954; IMP PMID:10545954
- Msx2: enables, IDA PMID:9265625; IEA
- Mxd3: contributes to, IDA PMID:8521822
- Mxd4: contributes to, IDA PMID:8521822
- Myb: enables, IDA PMID:12628004; IDA PMID:21980308
- Myc: enables, IDA PMID:12970171; IDA PMID:14560010; ISO
- Myod1: contributes to, IDA PMID:2503252
- Mypop: enables, IDA PMID:15615774
- Nanog: enables, IDA PMID:12787504; IDA PMID:16518401; IDA (occurs in chromatin) PMID:23798425; IEA; 1 more
- Ncoa1: enables, IDA PMID:15681609
- Ncor1: enables, IDA PMID:14980219; IDA PMID:15681609
- Ncor2: enables, IDA PMID:15681609
- Neurl4 (neuralized E3 ubiquitin protein ligase 4): enables, IEA; ISO (occurs in mitochondrion) PMID:35157000
- Neurod1: enables, IDA PMID:12368292
- Neurod2: enables, IDA PMID:16203979
- Nfat5: enables, IDA PMID:15790681; IEA
- Nfatc1: enables, IDA PMID:23980096; IEA
- Nfatc3: enables, IDA PMID:16260608; IDA (has input Myog) PMID:18676376; IEA
- Nfe2l2: enables, IDA PMID:12220541; IDA PMID:14517290; IDA PMID:15870285; IEA; 1 more
- Nfia: enables, IDA PMID:12955085; ISO
- Nfib: enables, ISS; ISO; IEA
- Nfkb1: enables, IDA (occurs in fibroblast) PMID:10395695; IDA PMID:11976687; IDA PMID:12618484; IDA PMID:19734906; 3 more
- Nfya: enables, IDA PMID:12730328; IDA PMID:15601870; IDA (occurs in liver) PMID:8306889; IEA; 1 more
- Nfyb: enables, IDA PMID:15220343; IDA PMID:15601870; IEA; ISO
- Nfyc: enables, IDA PMID:15601870; IEA; ISO
- Nkx2-5: enables, IDA PMID:11042197; IDA PMID:12297045; IDA PMID:12754203; IDA PMID:15363409; 3 more
- Nkx3-1: enables, IDA PMID:10993896; IEA
- Nkx6-2: enables, IDA PMID:9254678; IEA
- Nostrin (nitric oxide synthase trafficker): enables, IDA PMID:16171775
- Npas2: enables, IDA PMID:23831463; ISO; ISS
- Nr1d1: enables, IDA PMID:7838158
- Nr1d2: enables, IDA PMID:7838156; IDA PMID:7838158; IEA
- Nr1h2: enables, IDA PMID:14739254; IEA
- Nr1i3 (nuclear receptor subfamily 1, group I, member 3): enables, IDA PMID:11891224; IEA
- Nr2c1: enables, IDA PMID:9071982; IDA PMID:9369481; IDA PMID:9774688
- Nr2f2: enables, IDA PMID:16912278
- Nr3c1: enables, IDA PMID:15870285; IEA
- Nr4a1: enables, IDA PMID:18292087; IEA
- Nr4a2 (nuclear receptor subfamily 4, group A, member 2): enables, IDA PMID:14671317; IEA
- Nr5a2: enables, IDA PMID:15014077; IDA PMID:16912278; IEA; ISO
- Ogg1: enables, IEA; ISO PMID:19506022
- Onecut1: enables, IDA PMID:16912278; IEA; ISO
- Orc1: enables, TAS PMID:10835370
- Ovol2: enables, IDA PMID:15225875; IEA
- Pax2: enables, IDA PMID:12756174; IEA; ISO
- Pax4: enables, IDA PMID:10567552; IEA
- Pax5 (paired box 5): enables, IDA PMID:14594818; IMP PMID:16618805; IEA
- Pax6: enables, IDA PMID:12756174; IEA
- Pax8: enables, IEA; ISO; ISS PMID:8861958
- Pbx1: enables, IDA PMID:9315626; IDA PMID:9405651; IEA; ISO; 1 more
- Pcbp2: enables, IDA PMID:8367306
- Pds5b: enables, ISO PMID:19412548
- Pias2: enables, IDA PMID:9256341
- Pias4: enables, IDA PMID:11731474
- Pitx2: enables, IDA (has input Tagln) PMID:18458156; IDA (has input Acta2) PMID:18458156; IEA
- Pknox1: enables, IDA PMID:9405651; IEA
- Pknox2: enables, IDA PMID:12412021; IEA
- Polr2a: enables, IDA PMID:15601870; IEA
- Pou1f1: enables, IDA PMID:10367888; IDA PMID:11891224; IEA
- Pou2af1: enables, IDA PMID:11937630; IEA
- Pou2f1: enables, IDA PMID:11937630; IDA PMID:15024082; IDA PMID:15613485; IDA PMID:9738004; 3 more
- Pou2f2 (POU domain, class 2, transcription factor 2): enables, IDA PMID:11937630; IDA PMID:14978099; IEA
- Pou2f3: enables, IDA PMID:7682011; IEA
- Pou3f1: enables, IDA PMID:12782656; IEA
- Pou3f2: enables, IDA PMID:12782656; IDA PMID:15465489; IDA PMID:18403418; IEA; 1 more
- Pou3f3: enables, IDA PMID:15465489; IEA
- Pou4f1: enables, IDA PMID:12810599; IDA PMID:15492043; IEA
- Pou5f1: enables, IDA PMID:1967980; IEA; ISO
- Pou6f1: enables, IDA PMID:15024082; IEA; ISO
- Ppard: enables, IDA PMID:8041794; IEA
- Pparg: enables, IDA PMID:12037571; IDA PMID:8041794; IEA; ISO
- Ppargc1a: enables, IDA PMID:15681609
- Prm1: enables, TAS PMID:3676400; IEA
- Prm2: enables, TAS PMID:3676400; IEA
- Prrx1: enables, IDA PMID:15459107; IEA
- Ptf1a: enables, IDA PMID:2294404; ISS; ISO; IEA
- Ptges2: enables, IDA PMID:12050152
- Pura: enables, IDA PMID:10049721
- Rad52: enables, IEA; ISO PMID:19506022
- Rara: enables, IDA PMID:14980219; IDA PMID:15528198; IEA
- Rarg: enables, IDA PMID:18439490; IEA
- Rbfox3: enables, IDA PMID:1483388
- Rbpj: enables, IDA PMID:9111338; IEA; ISO PMID:11741889
- Rbpjl: enables, IDA PMID:17938243; IDA PMID:9111338; IEA
- Rela: enables, IDA (occurs in T-helper 1 cell) PMID:10227969; IDA (occurs in fibroblast) PMID:14961764; IDA PMID:15684432; IDA (occurs in granulocyte) PMID:15845452; 6 more
- Relb: enables, IDA PMID:15944286; IEA; ISO
- Rest: enables, IDA PMID:15240883; ISO
- Rfc3: contributes to, IEA; ISO | enables, IEA
- Rfx1: enables, IDA PMID:8224874; IEA
- Rfxap: enables, IDA PMID:11486010
- Rhox6: enables, IEA; ISS PMID:15707895
- Rlf: enables, IDA PMID:25857663; IBA
- Rnf6: enables, IDA PMID:11971979
- Rora: enables, IDA PMID:7838158; IEA; ISO
- Rpa2: enables, IDA PMID:1908076; IEA
- Rpl7: enables, ISO PMID:8441630
- Runx1 (runt related transcription factor 1): enables, IDA PMID:12807883; IDA PMID:7774816; IEA; ISO
- Runx3: enables, IDA PMID:12807883; IEA
- Rxra: enables, IDA (has input Tnfsf11) PMID:15601870; IDA PMID:15681609; IEA
- Rybp: enables, IDA PMID:15574595; IBA
- Sall1: enables, IDA (has input Epha4) PMID:19168674
- Satb1: enables, IDA PMID:12692553; IDA PMID:15851481; IDA PMID:8114718; IEA
- Setdb1: enables, IDA PMID:22495301; IEA
- Sim2: enables, IDA PMID:11782478; IEA
- Sin3a: enables, IDA PMID:14593184; IDA PMID:15998811
- Six3: enables, IDA PMID:12050133; IEA
- Six4: enables, IDA PMID:14966291; IEA
- Six5: enables, IDA PMID:14966291; IEA
- Smad2: contributes to, IEA; ISO | enables, IDA PMID:27336669
- Smad3: enables, IDA PMID:27336669; IEA; ISO
- Smad4: contributes to, IEA; ISO | enables, IDA PMID:12270938; IDA PMID:15459107; ISO; IEA
- Smarcad1: enables, IBA; IEA; ISO
- Smc1b: enables, IDA PMID:11564881; IBA
- Sox1: enables, IDA PMID:15110721; IDA PMID:8625802
- Sox10: enables, IDA PMID:24204311; IDA PMID:27532821; ISO; IEA
- Sox11 (SRY (sex determining region Y)-box 11): enables, IDA PMID:18403418
- Sox12 (SRY (sex determining region Y)-box 12): enables, IDA PMID:18403418; IDA PMID:30190287
- Sox15: enables, IDA PMID:10821863
- Sox17: enables, IDA PMID:15082719
- Sox18: enables, IDA PMID:12446692
- Sox2: enables, IDA (occurs in chromatin) PMID:23798425; IDA PMID:8625802; ISO; IEA
- Sox21: enables, IDA PMID:12446692
- Sox3 (SRY (sex determining region Y)-box 3): enables, IDA PMID:8625802
- Sox4: enables, IDA PMID:18403418
- Sox6: enables, IDA PMID:12446692; IDA PMID:18403418
- Sox9: enables, IDA PMID:18403418
- Sp1: enables, IDA PMID:12119294; IDA PMID:14630713; IDA PMID:14667815; IDA (has input Cldn19) PMID:15589828; 4 more

GO term: DNA binding
Any molecular function by which a gene product interacts selectively and non-covalently with DNA (deoxyribonucleic acid).
Identifier: GO:0003677
Parent terms: is a nucleic acid binding
Child terms with annotated genes: DNA secondary structure binding (42); bent DNA binding (3); damaged DNA binding (69); double-stranded DNA binding (1488); single-stranded DNA binding (127); DNA binding, bending (18); recombination hotspot binding (1); chromatin DNA binding (115); sequence-specific DNA binding (1493); DNA end binding (3); triplex DNA binding (2); G-quadruplex DNA binding (10); flap-structured DNA binding (2)
